Pro survival signaling of neuroprotectin D1
Homo sapiens, Harmonizome dataset WikiPathways Pathways 2024

Link: https://www.wikipathways.org/pathways/WP5182.html
Set type: pathway
Association: protein-pathway associations from curated pathways
Measurement: association by literature curation

Genes (15):
BAX, TNFRSF1A, RIPK1, CASP3, CASP8, CASP9, BIRC3, TRADD, CASP7, PPP2CB, TRAF2, FADD, CYCS, RIPK3, TNF
